Factor: GLIS2 (GLIS family zinc finger 2) (part 3 of 3)
Species: Homo sapiens
Database: GTRD 20.06
Method: at least one ChIP-seq meta-cluster of the factor in the promoter, -1000 to +100 bp from the transcription start site

Bound genes, continued:
PANK2, PANK3, PAPLN, PAPOLA, PAPSS1, PAPSS2, PAQR4, PAQR9, PAQR9-AS1, PARD6A, PARD6G-AS1, PARK7, PARL, PARN, PARP12, PARP6, PARP8, PARP9, PARPBP, PARS2, PATJ, PATL1-DT, PATZ1, PAXBP1-AS1, PBK,
PBX1, PBX2, PBX3, PBXIP1, PCBD2, PCBP1-AS1, PCBP2, PCCB, PCDH15, PCED1A, PCED1B, PCF11, PCGF1, PCGF2, PCGF5, PCID2, PCK2, PCMTD2, PCNA, PCNP, PCNX2, PCOLCE2, PCSK1, PCSK6, PCSK6-AS1,
PCSK7, PCTP, PCYOX1, PCYT1A, PCYT2, PDCD10, PDCD11, PDCD4, PDCD6, PDCD6IPP2, PDCD7, PDE4DIPP6, PDE5A, PDE7B-AS1, PDE8A, PDF, PDGFA, PDGFD, PDHA1, PDIK1L, PDK1, PDK3, PDLIM5, PDLIM7, PDP2,
PDS5A, PDSS2, PDX1, PDXDC1, PDXK, PDZD8, PEAK1, PEBP4, PEBP4-AS1, PECR, PEG10, PELI1, PELI3, PELO, PEPD, PER1, PER3, PERP, PES1, PEX16, PEX26, PEX5, PEX6, PFDN4, PFKFB2,
PFKFB4, PFKL, PFKP, PGAM1P5, PGAM5, PGAP1, PGAP3, PGAP6, PGBD1, PGK1, PGLS-DT, PGM2L1, PGP, PGPEP1, PGRMC1, PGRMC2, PHACTR2, PHACTR4, PHB2, PHC1, PHC2, PHF1, PHF10, PHF12, PHF14,
PHF19, PHF20, PHF21A, PHF24, PHF3, PHF5A, PHF6, PHKG1, PHKG2, PHLDA3, PHLDB2, PHLPP1, PHOSPHO2, PHTF2, PHYHIP, PI4K2B, PI4KA, PIANP, PIAS2, PIAS3, PIAS4, PICART1, PIDD1, PIERCE1, PIERCE2,
PIEZO1, PIGA, PIGM, PIGO, PIGO-AS1, PIGP, PIGS, PIGV, PIGX, PIGZ, PIH1D2, PIK3AP1, PIK3IP1, PIK3R1, PIK3R3, PIK3R5, PIK3R5-DT, PIM1, PIN4, PINK1, PINX1, PIP5K1B, PIPOX, PITPNA, PITPNA-AS1,
PITPNM2, PITX3, PJA2, PKD1L2, PKD2, PKIA, PKIB, PKM, PKMYT1, PKN1, PKNOX1, PKP2, PKP4, PLA2G12A, PLA2G2A, PLA2G4E-AS1, PLA2G7, PLAAT1, PLAU, PLAUR, PLCB3, PLCB4, PLCD3, PLCG1-AS1, PLCXD1,
PLCXD2, PLD1, PLD2, PLD3, PLEC, PLEKHF1, PLEKHF2, PLEKHG4, PLEKHG4B, PLEKHG5, PLEKHH1, PLEKHH3, PLEKHM3, PLEKHO2, PLIN5, PLK3, PLK4, PLPP4, PLPP5, PLPP6, PLXDC1, PLXNA4, PLXND1, PMAIP1, PMP22,
PMS1, PMS2, PMS2P3, PMS2P4, PNCK, PNMA2, PNMT, PNO1, PNPLA2, PNPLA3, PNPLA7, PNPLA8, PNRC1, PNRC1-DT, PNRC2, POC1B-GALNT4, POC5, PODXL, POFUT4, POGK, POGLUT3, POLA1, POLD1, POLD2, POLD4,
POLDIP3, POLE, POLG, POLG-DT, POLI, POLR2B, POLR2H, POLR2I, POLR2J, POLR2J3-UPK3BL2, POLR3A, POLR3D, POLR3G, POLR3H, POM121C, POMT2, PON2, POP7, POPDC1, POPDC1-AS1, POT1, POU2AF1, POU2F1, POU2F2, POU3F1,
POU4F1, PPA1, PPAN, PPAN-P2RY11, PPARG, PPAT, PPCDC, PPFIA1, PPFIA2, PPFIA3, PPHLN1, PPIB, PPID, PPIE, PPM1D, PPM1H, PPM1M, PPM1N, PPP1CA, PPP1CB, PPP1CC, PPP1R12B, PPP1R12C, PPP1R13B, PPP1R13B-DT,
PPP1R14C, PPP1R15B, PPP1R16A, PPP1R18, PPP1R21, PPP1R26-AS1, PPP1R3B, PPP1R3E, PPP1R3F, PPP1R42, PPP1R9A, PPP2R1B, PPP2R2B, PPP2R2C, PPP2R2D, PPP2R3A, PPP2R5B, PPP2R5C, PPP3R1, PPP4R1, PPP4R3A, PPP4R3B, PPP4R3B-DT, PPP6C, PPWD1,
PRADC1, PRCD, PRDM1, PRDM11, PRDM15, PRDX3, PRDX4, PRDX6, PRELID3A, PREPL, PREX1, PREX2, PRH1, PRH1-PRR4, PRICKLE2, PRICKLE2-DT, PRICKLE3, PRKAA2, PRKACA, PRKACB, PRKAG2, PRKAR1A, PRKAR2A-AS1, PRKAR2B, PRKCA,
PRKCD, PRKCE, PRKCI, PRKCQ, PRKCQ-AS1, PRKCSH, PRKD3, PRKD3-DT, PRKDC, PRKG1, PRKN, PRMT2, PRMT6, PRMT9, PROCR, PROKR1, PROSER1, PROSER2, PROSER3, PROX1, PRPF18, PRPF38B, PRPF4, PRPF40B, PRPF6,
PRPS1, PRPS2, PRPSAP2, PRR14, PRR15, PRR29, PRR36, PRR4, PRR5, PRR5-ARHGAP8, PRR7, PRRC1, PRRC2B, PRRG2, PRRT4, PRSS16, PRSS35, PRTG, PRUNE1, PRUNE2, PRXL2A, PRXL2C, PSAPL1, PSAT1, PSD,
PSEN2, PSENEN, PSIP1, PSMA7, PSMB3, PSMC2, PSMC4, PSMD12, PSMD13, PSMD6, PSME2, PSME3, PSME4, PSMG2, PSMG3, PSMG3-AS1, PSORS1C1, PSPH, PSRC1, PTAR1, PTBP2, PTBP3, PTCD1, PTCH1, PTDSS2,
PTER, PTGDS, PTGER2, PTGER4, PTGES2, PTGES2-DT, PTGES3, PTGIR, PTGR1, PTHLH, PTK6, PTMA, PTMS, PTOV1, PTP4A2, PTPA, PTPN11, PTPN13, PTPN18, PTPN23-DT, PTPN9, PTPRD, PTPRD-AS1, PTPRF, PTPRG,
PTPRH, PTPRU, PTRHD1, PTTG1IP, PUM2, PURA, PURG, PUSL1, PVALB, PVT1, PWP1, PWWP2A, PWWP3A, PXMP2, PXN, PXT1, PYCARD-AS1, PYCR2, PYGM, PYM1, PYROXD1, PYROXD2, QDPR, QKI, QRSL1,
QTGAL, R3HDM2, R3HDM2-DT, RAB10, RAB11A, RAB11FIP4, RAB11FIP5, RAB13, RAB27A, RAB27B, RAB31, RAB34, RAB37, RAB3C, RAB3D, RAB40B, RAB40C, RAB43, RAB6A, RAB6B, RAB8A, RAB9B, RABEP1, RABGAP1, RABGGTA,
RABL3, RAC1, RACGAP1, RACK1, RAD17, RAD18, RAD21L1, RAD23B, RAD50, RAD52, RAD54L, RAD9A, RAD9B, RADIL, RAE1, RAG1, RAI14, RALB, RALBP1, RALGAPA1, RALGPS1, RALGPS2, RALY, RAN, RANBP10,
RANBP3, RANBP3-DT, RANBP6, RANBP9, RANGAP1, RAP1GAP, RAP1GAP2, RAP2A, RAPGEF2, RAPGEF3, RARA, RARG, RASA4, RASAL1, RASAL2, RASAL2-AS1, RASD1, RASD2, RASEF, RASGEF1B, RASIP1, RASL10A, RASL10B, RASSF10, RASSF3,
RASSF3-AS1, RASSF4, RASSF7, RASSF8-AS1, RAVER2, RB1CC1, RBBP4, RBBP5, RBBP7, RBBP9, RBFOX2, RBL1, RBM10, RBM14, RBM15, RBM18, RBM19, RBM24, RBM25, RBM26, RBM26-AS1, RBM28, RBM33-DT, RBM39, RBM4,
RBM47, RBM4B, RBM5, RBM8A, RBMS1, RBP1, RBPJ, RC3H1-DT, RCAN1, RCBTB1, RCC1, RCCD1, RCE1, RCL1, RCN2, RCOR1, RCOR2, RDH10, RDH10-AS1, RDH13, RDH14, RDX, RECQL5, REEP5, RELL2,
RELN, REPIN1, RER1, RERE, RERG, RESF1, REST, RETREG1, RETREG3, REXO2, RFC4, RFESD, RFTN1, RFX1, RFX2, RFX3, RFX7, RGL1, RGMA, RGMB, RGMB-AS1, RGS14, RGS7BP, RGS9, RGS9BP,
RHBDD3, RHCE, RHEBL1, RHOA, RHOB, RHOBTB1, RHOBTB2, RHOBTB2-AS1, RHOC, RHOD, RHOF, RHOG, RHOJ, RHOV, RHPN1-AS1, RIBC1, RICTOR, RILPL1, RIMKLB, RIMS1, RIMS2, RIMS4, RING1, RIOK1, RIPPLY3,
RIT1, RLIG1, RMC1, RMDN1, RMND1, RMND5B, RMP24, RMP64, RN7SKP276, RN7SKP92, RN7SL1, RN7SL2, RN7SL3, RN7SL346P, RN7SL521P, RN7SL525P, RN7SL774P, RN7SL832P, RNA5SP283, RNASE4, RNASEH1, RNASEH1-DT, RNASEH2B, RNASEK, RNASEK-C17orf49,
RND2, RNF103, RNF103-CHMP3, RNF130, RNF138, RNF141, RNF145, RNF152, RNF157, RNF168, RNF170, RNF182, RNF187, RNF19A, RNF215, RNF217, RNF217-AS1, RNF220, RNF227, RNF24, RNF31, RNF38, RNF39, RNF41, RNF43,
RNF44, RNF7, RNFT1, RNFT1-DT, RNH1, RNPEPL1, RNPS1, RNU1-1, RNU1-5P, RNU1-6P, RNU12, RNU2-17P, RNU2-2, RNU4ATAC, RNU5E-6P, RNU6-1, RNU6-1039P, RNU6-1160P, RNU6-2, RNU6-554P, RNU6-9, RNU6-920P, RNU6ATAC, RNU7-27P, RNVU1-14,
RNVU1-15, RNVU1-2, RNVU1-23, RNVU1-27, RNVU1-28, RNVU1-2A, RNVU1-3, ROCK1, ROM1, ROR1, ROR2, RORA, ROSSALIND, RPA3, RPAP2, RPF2, RPL10A, RPL13, RPL18A, RPL22, RPL23AP5, RPL23AP82, RPL26L1, RPL26L1-AS1, RPL27A,
RPL34, RPL34-DT, RPL35, RPL36, RPL36AL, RPL37, RPL39, RPL39L, RPL5, RPL6, RPL7, RPL9, RPP14, RPP21, RPRD2, RPRM, RPS10, RPS10-NUDT3, RPS16, RPS17, RPS19, RPS20, RPS21, RPS23, RPS25,
RPS26, RPS27A, RPS29, RPS6KA5, RPS8, RPSA, RPSAP31, RPUSD1, RRAGC, RRAGC-DT, RRAGD, RRAS2, RRBP1, RREB1, RRM2B, RRP1, RRP7BP, RRS1, RSBN1L, RSPH4A, RSPO1, RSRC1, RSRP1, RTCA, RTEL1,
RTF2, RTKN, RTL5, RTN1, RTN2, RTN3, RTN4, RTN4IP1, RUBCN, RUFY2, RUFY3, RUNDC3A, RUNX1T1, RUNX3, RUSC1, RUVBL2, RYR2, S100A10, S100A11, S100A2, S100A4, S100PBP, SAC3D1, SACK1B, SACK1E,
SACM1L, SAFB2, SALL2, SAMD10, SAMD11, SAMD13, SAMD14, SAMD4B, SAMM50, SAP18, SAP30BP, SAPCD2, SAR1A, SARM1, SARNP, SATB1, SATB2, SAV1, SAXO2, SAXO5, SAXO6, SBF2-AS1, SCAANT1, SCAF4, SCAMP1,
SCAMP1-AS1, SCAMP2, SCAMP3, SCAMP5, SCAND1, SCAPER, SCARNA13, SCARNA2, SCD, SCFD1, SCG3, SCLT1, SCMH1, SCMH1-DT, SCN4B, SCN5A, SCN8A, SCNN1A, SCO2, SCRIB, SCRN2, SCRN3, SCUBE1, SCUBE1-AS1, SCYL2,
SDAD1P1, SDC1, SDC4, SDCBP2-AS1, SDCCAG8, SDHA, SDHAF1, SDHAF2, SDHAP1, SDHAP3, SDHC, SDHD, SEC14L1, SEC1P, SEC23A, SEC23A-AS1, SEC24B, SEC24B-AS1, SEC24C, SEC31A, SEC61A2, SEC62, SEC63, SEL1L2, SELENOF,
SELENON, SELENOOLP, SELENOS, SELENOW, SEMA3B, SEMA4B, SEMA4D, SEMA4G, SEMA6C, SEMA6D, SENP6, SEPHS1, SEPTIN1, SEPTIN10, SEPTIN2, SEPTIN4, SEPTIN4-AS1, SEPTIN7P13, SEPTIN8, SERBP1, SERF2, SERINC4, SERPINB6, SERPINE1, SERPINE2,
SERPINF1, SERPINI1, SERTAD2, SERTAD3, SERTAD3-AS1, SERTAD4, SESN1, SESN2, SESN3, SESTD1, SET, SETBP1, SETBP1-DT, SETD1A, SETD1B, SETD3, SETD5, SETD6, SETDB2, SEZ6L2, SF3A2, SF3A3, SF3B3, SF3B5, SFRP4,
SFRP5, SFT2D1, SFTPC, SFXN2, SFXN5, SGF29, SGK1, SGK3, SGMS1, SGMS2, SGPL1, SGSM2, SGSM3, SGTB, SH2B1, SH2B3, SH2D3C, SH2D5, SH2D6, SH2D7, SH3BGRL3, SH3BP1, SH3BP2, SH3BP5, SH3D19,
SH3GL3, SH3KBP1, SH3PXD2A, SH3RF2, SH3RF3, SHISA4, SHISA5, SHKBP1, SHLD2, SHMT1, SHOC2, SHOX2, SHROOM1, SIAH1, SIAH2, SIGIRR, SIGMAR1, SIK2, SIK3, SIKE1, SIPA1L1, SIPA1L3, SIRPA, SIRT1, SIRT2,
SIRT5, SIRT6, SIX2, SIX5, SKA3, SKAP2, SKIC3, SKOR2, SKP1, SKP2, SLBP, SLC12A5, SLC12A5-AS1, SLC12A9, SLC12A9-AS1, SLC13A5, SLC15A4, SLC16A1, SLC16A10, SLC16A11, SLC16A13, SLC16A2, SLC16A3, SLC18B1, SLC19A1,
SLC1A4, SLC1A5, SLC20A2, SLC22A17, SLC22A23, SLC22A5, SLC24A1, SLC24A4, SLC25A1, SLC25A23, SLC25A26, SLC25A29, SLC25A30, SLC25A32, SLC25A37, SLC25A44, SLC25A45, SLC25A6, SLC26A6, SLC27A2, SLC27A3, SLC27A4, SLC27A5, SLC27A6, SLC28A2-AS1,
SLC29A1, SLC29A2, SLC2A1, SLC2A1-DT, SLC2A4RG, SLC2A6, SLC2A8, SLC30A3, SLC30A7, SLC31A1, SLC31A2, SLC32A1, SLC33A2, SLC35A1, SLC35A4, SLC35B1, SLC35B3, SLC35B4, SLC35D2, SLC35F2, SLC35G1, SLC35G2, SLC37A1, SLC38A1, SLC38A12,
SLC38A2, SLC38A4, SLC38A4-AS1, SLC39A1, SLC39A13, SLC39A14, SLC39A3, SLC39A7, SLC3A2, SLC40A1, SLC41A1, SLC41A2, SLC41A3-AS1, SLC43A1, SLC44A1, SLC44A3, SLC44A3-AS1, SLC44A4, SLC46A1, SLC48A1, SLC49A4, SLC4A11, SLC4A3, SLC4A8, SLC4A8-AS1,
SLC52A2, SLC60A2-DT, SLC66A1, SLC66A2, SLC67A2, SLC68A1, SLC6A1, SLC6A8, SLC71A2, SLC71A3P, SLC75A1, SLC7A1, SLC7A6, SLC9A2, SLC9A3-OT1, SLC9A5, SLC9A6, SLC9B2, SLCO2A1, SLCO4A1, SLCO4C1, SLCO5A1, SLF2, SLFN11, SLIT2,
SLIT3, SLITRK5, SLK, SLMAP, SLU7, SMAD1, SMAD2, SMAD3, SMAD4, SMAD5, SMAD6, SMAD7, SMAD9, SMAP1, SMARCA2, SMARCAD1, SMARCAD1-DT, SMARCC1, SMARCD2, SMARCD3, SMARCE1, SMC1A, SMC3, SMG1, SMG1P1,
SMG5, SMG6, SMG9, SMIM10, SMIM12, SMIM13, SMIM14, SMIM14-DT, SMIM19, SMIM2-AS1, SMIM7, SMKR1, SMO, SMOX, SMPD2, SMPD3, SMPD4, SMS, SMTNL2, SMUG1, SMURF2, SMYD4, SNAP23, SNAP25, SNAP25-AS1,
SNAP29, SNAP91, SNAPC1, SNAPC2, SNAPC5, SNCA, SNCA-AS1, SNCAIP, SNCB, SND1, SNHG1, SNHG10, SNHG16, SNHG29, SNHG3, SNHG31, SNHG33, SNHG7, SNHG8, SNORA13, SNORA24, SNORA84, SNORD12C, SNORD25, SNORD26,
SNORD54, SNORD55, SNORD95, SNRK, SNRNP48, SNRPA, SNRPA1, SNRPA1-DT, SNUPN, SNX10, SNX10-AS1, SNX11, SNX16, SNX17, SNX21, SNX25, SNX7, SNX8, SOAT1, SOBP, SOCS1, SOCS2, SOCS2-AS1, SOCS3, SOCS4,
SOCS5, SOCS6, SOCS7, SOD1, SOD2, SORT1, SOS1, SOS2, SOWAHC, SOX18, SOX6, SOX8, SP3, SP4, SP8, SPACA5, SPACA6, SPAG1, SPAG16, SPAG4, SPAG7, SPAG9, SPART, SPAST, SPATA1,
SPATA13, SPATA18, SPATA24, SPATA6L, SPATS2, SPATS2L, SPCS2, SPECC1, SPECC1L, SPECC1L-ADORA2A, SPEF2, SPEG, SPG21, SPHK2, SPIN1, SPIN4, SPINDOC, SPINK9, SPINT2, SPIRE2, SPNS1, SPOCK1, SPOUT1, SPR, SPRED1,
SPRED3, SPRTN, SPRY2, SPRYD4, SPSB1, SPTAN1, SPTB, SPTBN4, SPTBN5, SQOR, SQSTM1, SRC, SRCAP, SRCAP-AS1, SRCIN1, SRD5A3, SREBF2, SREK1, SRGAP3, SRM, SRP19, SRPRA, SRR, SRRD, SRRM2,
SRRM2-AS1, SRRM3, SRSF1, SRSF11, SRSF12, SS18L2, SSBP3, SSH2, SSR4, SSR4P1, ST20, ST20-MTHFS, ST3GAL2, ST3GAL5, ST6GAL1, ST6GALNAC6, ST7-AS1, ST7-OT4, ST7L, ST8SIA2, STAC2, STAG2, STAG3, STAG3L5P, STARD10,
STARD13, STARD4, STARD9, STAT1, STAT2, STAT3, STAT5B, STAT6, STAU2, STEAP1, STEAP2, STEAP2-AS1, STIM2, STIM2-AS1, STK11, STK11IP, STK17A, STK24, STK25, STK32A, STK32B, STK32C, STK35, STK38, STK38L,
STK40, STMN1, STMN3, STMP1, STN1, STON2, STOX1, STOX2, STPG1, STRA6, STRC, STT3A, STT3A-AS1, STT3B, STUB1, STUB1-DT, STX11, STX16, STX18, STX18-AS1, STX1B, STX2, STX4, STX6, STX8,
STXBP5, STXBP5-AS1, SUCLG2, SUCLG2-DT, SUGP2, SUGT1P1, SUGT1P4-STRA6LP, SUGT1P4-STRA6LP-CCDC180, SUMO1, SUPT20H, SUPT3H, SUPT5H, SURF1, SURF2, SUSD1, SUSD4, SUSD6, SV2A, SV2C, SVIL, SVIL-AS1, SVOP, SYBU, SYCE1L, SYCN,
SYCP2, SYN1, SYN2, SYN3, SYNCRIP, SYNDIG1, SYNE1, SYNE3-AS1, SYNGR3, SYNJ1, SYNPO, SYNRG, SYPL1, SYT1, SYT17, SYT3, SYT6, SYTL1, SYVN1, SZRD1, SZT2, TAB1, TAB2, TACC2, TACR1,
TADA2A, TADA3, TAF10, TAF11, TAF13, TAF15, TAF1B, TAF1C, TAF1D, TAF3, TAF4, TAF5L, TAF6, TAF6L, TAF9, TAFA2, TAFAZZIN, TAGLN2, TALDO1, TAMALIN, TAMM41, TANGO2, TAOK1, TAP1, TAPBP,
TAPT1, TARS1, TARS2, TASOR2, TATDN3, TBC1D1, TBC1D10A, TBC1D10B, TBC1D13, TBC1D14, TBC1D16, TBC1D22A, TBC1D24, TBC1D25, TBC1D30, TBC1D32, TBC1D5, TBC1D8, TBC1D8-AS1, TBCB, TBCCD1, TBCD, TBCEL, TBCK, TBL1X,
TBL2, TBPL1, TBX6, TBXAS1, TCEA2, TCEANC2, TCF19, TCF25, TCF4, TCF7, TCF7L1, TCF7L2, TCFL5, TCP11L2, TCTA, TCTN1, TCTN3, TDH, TDH-AS1, TDP1, TDP2, TDRD3, TDRKH, TDRKH-AS1, TEAD4,
TEC, TECPR2, TEDC1, TEDC2, TEDC2-AS1, TEF, TEKT3, TENM3, TENT2, TENT5A, TEP1, TESMIN, TET1, TEX22, TEX30, TEX9, TFAM, TFAP2A, TFAP4, TFB1M, TFCP2, TFDP2, TFE3, TFEB, TFPI2,
TFRC, TGFB1, TGFBR1, TGFBR3L, TGIF1, TGIF2, TGIF2-RAB5IF, TGM2, TGS1, THAP10, THAP2, THAP3, THAP5, THAP9, THAP9-AS1, THBS3, THBS3-AS1, THBS4, THEM4, THOC5, THOC6, THOC7, THRAP3, THSD4, THSD7A,
THTPA, THUMPD1, THUMPD2, THUMPD3, THUMPD3-AS1, TIAM1, TICAM2, TIGAR, TIGD1, TIGD2, TIGD3, TIGD6, TIMELESS, TIMM17A, TIMM44, TIMM8B, TIMM9, TIMP1, TIPARP, TIPE1, TIPIN, TJP1, TK1, TK2, TLCD1,
TLCD2, TLCD3A, TLCD3B, TLCD5, TLE1, TLE2, TLE4, TLE5, TLE6, TLK1, TLK2, TLL2, TLN1, TLNRD1, TM7SF3, TMBIM4, TMBIM6, TMC5, TMC7, TMCC1, TMCC1-DT, TMCC2, TMCC3, TMCO1, TMCO4,
TMED5, TMED7, TMED7-TICAM2, TMEM106B, TMEM11, TMEM121, TMEM123, TMEM123-DT, TMEM130, TMEM135, TMEM138, TMEM141, TMEM144, TMEM14C, TMEM160, TMEM161B, TMEM161B-DT, TMEM163, TMEM169, TMEM170A, TMEM170B, TMEM179B, TMEM18, TMEM18-DT, TMEM181,
TMEM182, TMEM184B, TMEM185A, TMEM186, TMEM187, TMEM198, TMEM200B, TMEM200C, TMEM203, TMEM205, TMEM216, TMEM220, TMEM221, TMEM229A, TMEM231, TMEM237, TMEM245, TMEM248, TMEM255A, TMEM256, TMEM258, TMEM259, TMEM263, TMEM263-DT, TMEM266,
TMEM268, TMEM272, TMEM30A-DT, TMEM35B, TMEM37, TMEM38A, TMEM41B, TMEM42, TMEM45A, TMEM50A, TMEM53, TMEM59, TMEM59L, TMEM60, TMEM63B, TMEM64, TMEM68, TMEM70, TMEM79, TMEM86A, TMEM87A, TMEM8B, TMEM9, TMEM91, TMEM94,
TMEM97, TMF1, TMIGD1, TMLHE, TMOD4, TMPO-AS1, TMPPE, TMSB15B, TMSB4XP4, TMT1B, TMTC4, TMUB2, TMX1, TNFAIP1, TNFAIP3, TNFAIP8, TNFRSF10D, TNIP2, TNNC2, TNNT1, TNRC18, TNRC6A, TNRC6B, TNRC6C, TNS1,
TOB1-AS1, TOGARAM1, TOLLIP-DT, TOM1L2, TOMM40, TOMM40L, TOMM6, TONSL, TOP1MT, TOP2A, TOP2B, TOP6BL, TOR1B, TOX, TOX-DT, TOX2, TP53BP1, TP53BP2, TP53I13, TP53RK, TPBG, TPBGL, TPD52L2, TPGS1, TPGS2,
TPI1P2, TPM1, TPM2, TPM3, TPM4, TPMT, TPP1, TPP2, TPPP, TPR, TPRN, TPST1, TPT1, TRABD, TRAF1, TRAF2, TRAF6, TRAPPC3, TRAPPC4, TRAPPC6A, TRAPPC9, TRDMT1, TRIB3, TRIM11, TRIM13,
TRIM14, TRIM2, TRIM26, TRIM28, TRIM3, TRIM32, TRIM33, TRIM39, TRIM4, TRIM41, TRIM46, TRIM47, TRIM52, TRIM65, TRIM69, TRIM7, TRIM9, TRIO, TRIOBP, TRIP10, TRIP12, TRIP13, TRIP6, TRMT10A, TRMT10B,
TRMT13, TRMT44, TRMT9B, TRMU, TRNAU1AP, TRPC3, TRPM2, TRPM6, TRPV2, TRPV3, TSC22D1, TSC22D4, TSEN2, TSEN34, TSEN54, TSG101, TSHZ3, TSLIG1, TSLIG3B, TSLIG3C, TSLP, TSNAX, TSNAX-DISC1, TSNAX-DT, TSNAXIP1,
TSPAN10, TSPAN11, TSPAN13, TSPAN3, TSPAN31, TSPAN4, TSPAN5, TSPAN9, TSPEAR-AS1, TSR1, TSSK3, TST, TTC12, TTC12-DT, TTC13, TTC28, TTC28-AS1, TTC32, TTC33, TTC39A, TTC39C-AS1, TTC41P, TTC7B, TTC9, TTC9-DT,
TTLL1, TTLL11, TTLL12, TTLL5, TTLL6, TTLL9, TUBA1A, TUBA4A, TUBB3, TUFM, TULP3, TULP4, TUSC1, TUSC3, TUT1, TVP23B, TVP23C, TVP23C-CDRT4, TWF1, TWF2, TWF2-DT, TWNK, TXLNB, TXN, TXN2,
TXNDC11, TXNDC12, TXNDC15, TXNDC5, TXNL4A, TXNRD1, TYK2, TYMS, TYSND1, TZMP1, U2AF1L4, U2SURP, U62317.1, UACA, UAP1, UBA6, UBA6-DT, UBAC1, UBALD1, UBALD2, UBB, UBC, UBE2A, UBE2E1, UBE2E2-DT,
UBE2E3, UBE2G1, UBE2H, UBE2J2, UBE2O, UBE2Q2, UBE2R2, UBE2T, UBE3A, UBE3C, UBE3D, UBE4B, UBIAD1, UBL4A, UBR1, UBR5, UBTD1, UBTD2, UBTF, UBXN2A, UBXN7, UBXN8, UCK1, UCP2, UGT8,
UHRF1, ULBP1, ULK3, UMAD1, UNC45A, UNC5B, UNC5C, UNK, UNKL, UPF3B, UPP1, UPP2, UQCC6, UQCRFS1-DT, UQCRH, UQCRQ, URB1, URB2, URGCP, USF1, USF2, USP10, USP12, USP13, USP14,
USP15, USP19, USP2, USP2-AS1, USP20, USP22, USP3-AS1, USP30, USP32, USP34, USP34-DT, USP36, USP39, USP43, USP44, USP45, USP47, USP51, USP54, USP8, USP9X, USPL1, UTP14A, UTP15, UTP4,
UTRN, UXT-AS1, VAMP7, VANGL1, VAPA, VARS1, VASH1, VASH2, VASP, VAT1, VAV3, VAX2, VCAN, VCF1, VCL, VDAC1, VDR, VEGFB, VEGFC, VGF, VGLL3, VGLL4, VHL, VIM, VIM-AS1,
VIRMA, VIRMA-DT, VLDLR-AS1, VMP1, VPS29, VPS33A, VPS37B, VPS37D, VPS39, VPS45, VPS50, VPS51, VPS53, VPS72, VRK2, VRTN, VSNL1, VSTM2A, VSX1, VTI1A, VTN, VTRNA1-1, VWA1, VWA5B2, VWDE,
VXN, WARS1, WASF1, WASF2, WASF3, WASH3P, WASHC5, WBP1, WBP4, WDCP, WDFY2, WDFY3, WDFY3-AS2, WDHD1, WDR11, WDR11-DT, WDR12, WDR25, WDR26, WDR31, WDR37, WDR41, WDR43, WDR45, WDR53,
WDR54, WDR59, WDR73, WDR74, WDR76, WDR82, WDR87, WDR90, WDR91, WDSUB1, WEE1, WFS1, WHR1, WIPI1, WIPI2, WNT1, WNT5B, WNT9A, WRAP53, WRAP73, WRN, WSB1, WSCD1, WSCD2, WT1,
WT1-AS, WTAP, WWC1, WWC2-AS2, XBP1, XIAP, XKR6, XPNPEP1, XPO7, XPOT, XRCC1, XRCC2, XRRA1, YAF2, YARS1, YBEY, YES1, YIF1A, YIF1B, YIPF1, YIPF7, YJU2B, YKT6, YOD1, YPEL4,
YPEL5, YRDC, YTHDC1, YTHDC2, YTHDF1, YWHAG, YWHAZ, Y_RNA, Z93241.1, Z93930.2, Z94721.1, ZAR1L, ZBED11, ZBED3, ZBED3-AS1, ZBED4, ZBED5, ZBED5-AS1, ZBED8L, ZBTB11-AS1, ZBTB12, ZBTB14, ZBTB16, ZBTB20, ZBTB21,
ZBTB3, ZBTB34, ZBTB37, ZBTB38, ZBTB4, ZBTB41, ZBTB42, ZBTB44, ZBTB44-DT, ZBTB45, ZBTB49, ZBTB7A, ZBTB7C, ZBTB8B, ZBTB9, ZC2HC1C, ZC3H10, ZC3H12A, ZC3H12C, ZC3H14, ZC3H6, ZC3H7B, ZC4H2, ZCCHC18, ZCCHC24,
ZCCHC7, ZCCHC9, ZCRB1, ZCWPW1, ZCWPW2, ZDHHC16, ZDHHC17, ZDHHC2, ZDHHC21, ZDHHC22, ZDHHC23, ZDHHC4, ZDHHC6, ZDHHC8, ZEB1, ZEB1-AS1, ZEB2, ZEB2-AS1, ZFAND4, ZFAND5, ZFAND6, ZFAS1, ZFC3H1, ZFHX2, ZFHX3-AS1,
ZFP1, ZFP14, ZFP28, ZFP28-DT, ZFP36, ZFP36L1, ZFP62, ZFP69B, ZFP90, ZFPM1, ZFTA, ZFTRAF1, ZFX, ZFX-AS1, ZFYVE16, ZFYVE19, ZFYVE26, ZFYVE9, ZHX1, ZHX3, ZIC2, ZKSCAN1, ZMIZ1, ZMIZ1-AS1, ZMPSTE24,
ZMYM2, ZMYND11, ZNF10, ZNF101, ZNF106, ZNF133, ZNF134, ZNF140, ZNF148, ZNF160, ZNF17, ZNF180, ZNF181, ZNF182, ZNF184, ZNF195, ZNF202, ZNF205, ZNF211, ZNF213-AS1, ZNF217, ZNF221, ZNF227, ZNF23, ZNF232,
ZNF232-AS1, ZNF233, ZNF235, ZNF239, ZNF24, ZNF25-DT, ZNF251, ZNF252P, ZNF252P-AS1, ZNF256, ZNF260, ZNF274, ZNF280D, ZNF281, ZNF282, ZNF284, ZNF286A, ZNF286B, ZNF292, ZNF318, ZNF319, ZNF321P, ZNF322, ZNF329, ZNF331,
ZNF335, ZNF34, ZNF341, ZNF343, ZNF354B, ZNF362, ZNF365, ZNF384, ZNF385B, ZNF395, ZNF397, ZNF398, ZNF408, ZNF425, ZNF436-AS1, ZNF442, ZNF446, ZNF45, ZNF451, ZNF467, ZNF470, ZNF470-DT, ZNF471, ZNF48, ZNF485,
ZNF488, ZNF512, ZNF512B, ZNF513, ZNF514, ZNF516, ZNF516-AS1, ZNF516-DT, ZNF517, ZNF521, ZNF526, ZNF528, ZNF528-AS1, ZNF529-AS1, ZNF540, ZNF542P, ZNF543, ZNF548, ZNF554, ZNF558, ZNF566, ZNF566-AS1, ZNF57, ZNF572, ZNF574,
ZNF579, ZNF580, ZNF581, ZNF582, ZNF582-DT, ZNF589, ZNF593, ZNF594, ZNF594-DT, ZNF596, ZNF598, ZNF605, ZNF606, ZNF606-AS1, ZNF608, ZNF615, ZNF620, ZNF622, ZNF630, ZNF639, ZNF641, ZNF649-AS1, ZNF652, ZNF652-AS1, ZNF653,
ZNF655, ZNF668, ZNF672, ZNF674, ZNF674-AS1, ZNF688, ZNF689, ZNF697, ZNF7, ZNF704, ZNF706, ZNF710, ZNF711, ZNF713, ZNF718, ZNF740, ZNF767P, ZNF77, ZNF771, ZNF775, ZNF780B, ZNF782, ZNF783, ZNF784, ZNF786,
ZNF787, ZNF792, ZNF8, ZNF8-DT, ZNF8-ERVK3-1, ZNF821, ZNF823, ZNF827, ZNF839, ZNF850-DT, ZNF860, ZNF891, ZNFX1, ZNHIT2, ZNRD2, ZNRF2, ZNRF3-AS1, ZRANB2, ZRANB2-DT, ZSCAN12, ZSCAN2, ZSCAN21, ZSCAN31, ZSWIM2, ZSWIM4,
ZSWIM6, ZXDC, ZYG11B, ZYX, ZZZ3
